dpy-26 (Condensin complex subunit dpy-26)
Caenorhabditis elegans, TransmiR v3, ChIP-seq

Level 1: binding at a predicted promoter (34):
cel-mir-1018 cel-mir-1819 cel-mir-1829a cel-mir-1829b cel-mir-1829c cel-mir-2212 cel-mir-2220 cel-mir-2221 cel-mir-230 cel-mir-239a cel-mir-249 cel-mir-253 cel-mir-254 cel-mir-34 cel-mir-356a cel-mir-47 cel-mir-4807 cel-mir-4808 cel-mir-4809 cel-mir-4810a cel-mir-4810b cel-mir-4812 cel-mir-4921 cel-mir-4923a cel-mir-4923b
cel-mir-4925 cel-mir-51 cel-mir-52 cel-mir-5592-2 cel-mir-62 cel-mir-75 cel-mir-799 cel-mir-82 cel-mir-84

Level 2: binding at a promoter supported by high-throughput data (10):
- cel-let-7
- cel-mir-2215
- cel-mir-392
- cel-mir-49
- cel-mir-54
- cel-mir-55
- cel-mir-56
- cel-mir-73
- cel-mir-74
- cel-mir-800
